GO term: negative regulation of tumor necrosis factor production
Species: Mus musculus
Database: Gene Ontology annotations
Description: Any process that stops, prevents, or reduces the frequency, rate, or extent of tumor necrosis factor production.
Identifier: GO:0032720
Synonyms: down regulation of tumor necrosis factor production; down-regulation of tumor necrosis factor production; downregulation of tumor necrosis factor production; negative regulation TNF production; negative regulation TNF-alpha production; negative regulation tumor necrosis factor-alpha production
Parent terms: is a regulation of tumor necrosis factor production; is a negative regulation of tumor necrosis factor superfamily cytokine production
Regulates: negatively regulates tumor necrosis factor production
Aspect: biological process
Evidence codes: IBA biological aspect of ancestor; IDA direct assay; IEA electronic annotation; IGI genetic interaction; IMP mutant phenotype; ISO sequence orthology; ISS sequence or structural similarity

Genes annotated directly (42):
- Foxp3 (forkhead box P3): acts upstream of or within, IMP (negatively regulates tumor necrosis factor production) PMID:16275384
- Dicer1 (dicer 1, ribonuclease type III): acts upstream of, ISO
- Ptpn6 (protein tyrosine phosphatase, non-receptor type 6): involved in, IGI with Sirpa (occurs in macrophage; part of cellular response to lipopolysaccharide) PMID:17954568
- Il4 (interleukin 4): involved in, IDA (occurs in microglial cell) PMID:29061364
- Tnfaip3 (tumor necrosis factor, alpha-induced protein 3): involved in, IMP PMID:21088135
- Elf4 (E74 like ETS transcription factor 4): involved in, IMP PMID:35266071; IEA; ISO
- Chrna7 (cholinergic receptor, nicotinic, alpha polypeptide 7): acts upstream of or within, IMP (negatively regulates tumor necrosis factor production) PMID:12508119; IMP (negatively regulates tumor necrosis factor production) PMID:16785311; ISO
- Hsf1 (heat shock factor 1): acts upstream of or within, IMP (negatively regulates tumor necrosis factor production) PMID:10545106
- Ghrl (ghrelin): involved in, ISS; ISO; IEA
- Trem2 (triggering receptor expressed on myeloid cells 2): involved in, IMP PMID:28592261
- Axl (AXL receptor tyrosine kinase): acts upstream of or within, IGI with Ifna (negatively regulates tumor necrosis factor production) PMID:16831897
- Nlrc3 (NLR family, CARD domain containing 3): involved in, IMP PMID:22863753; IEA; ISO
- Acp5 (acid phosphatase 5, tartrate resistant): acts upstream of or within, IMP (negatively regulates tumor necrosis factor production) PMID:11168643
- Tlr6 (toll-like receptor 6): involved in, IGI with ComplexPortal:CPX-1134 (part of cellular response to amyloid-beta; occurs in macrophage) PMID:22198949
- Akap8 (A kinase anchor protein 8): involved in, IMP PMID:19531803
- Selenos (selenoprotein S): involved in, IMP PMID:16227999
- Ghsr (growth hormone secretagogue receptor): involved in, ISS; ISO; IEA
- Trim30a (tripartite motif-containing 30A): involved in, IMP PMID:18345001
- Bpi (bactericidal permeablility increasing protein): involved in, IBA; ISO
- Tlr4 (toll-like receptor 4): involved in, IMP PMID:20051628
- Twist1 (twist basic helix-loop-helix transcription factor 1): acts upstream of or within, IGI with Twist2 (negatively regulates tumor necrosis factor production) PMID:16831897 | involved in, IEA
- C5ar2 (complement component 5a receptor 2): involved in, ISS; ISO
- Ptpn22 (protein tyrosine phosphatase, non-receptor type 22 (lymphoid)): involved in, IMP (occurs in myeloid dendritic cell; happens during cellular response to muramyl dipeptide) PMID:23991106; ISO
- Gpnmb (glycoprotein (transmembrane) nmb): involved in, IMP PMID:17475886
- Gpr18 (G protein-coupled receptor 18): acts upstream of or within, IMP PMID:25348153
- Il27ra (interleukin 27 receptor, alpha): involved in, IGI with Ldlr (occurs in T-helper 17 cell; happens during artery morphogenesis) PMID:22927332
- Syt11 (synaptotagmin XI): involved in, IMP (occurs in macrophage) PMID:23303671; IMP (occurs in macrophage) PMID:25063865; IDA PMID:28686317
- Arrb2 (arrestin, beta 2): involved in, IMP PMID:16378096
- Bcl3 (B cell leukemia/lymphoma 3): acts upstream of or within, IMP PMID:15465827
- Fxr1 (FMR1 autosomal homolog 1): involved in, IDA PMID:15548538
- Twist2 (twist basic helix-loop-helix transcription factor 2): acts upstream of or within, IGI with Twist1 (negatively regulates tumor necrosis factor production) PMID:16831897; IMP (negatively regulates tumor necrosis factor production) PMID:16831897 | involved in, IEA
- Cd24a (CD24a antigen): involved in, IMP (has input Hmgb1) PMID:19264983
- Nr1h4 (nuclear receptor subfamily 1, group H, member 4): involved in, IMP PMID:18972444; IEA; ISO
- Sirpa (signal-regulatory protein alpha): involved in, IMP (occurs in macrophage; part of cellular response to lipopolysaccharide) PMID:17954568
- Irak3 (interleukin-1 receptor-associated kinase 3): involved in, IMP PMID:12150927; IEA; ISO
- Nod2 (nucleotide-binding oligomerization domain containing 2): acts upstream of or within, IMP (negatively regulates tumor necrosis factor production) PMID:19139201
- Clec4a2 (C-type lectin domain family 4, member a2): involved in, ISS; ISO
- Gstp1 (glutathione S-transferase, pi 1): involved in, IDA PMID:16023107; IDA PMID:18962899; ISO
- Arg2 (arginase type II): involved in, IMP PMID:27074721; IBA; IEA; ISO
- Il10 (interleukin 10): acts upstream of or within, IMP PMID:12452830 | involved in, ISO; IEA
- Flt3 (FMS-like tyrosine kinase 3): acts upstream of or within, IMP PMID:20457904
- Zc3h12a (zinc finger CCCH type containing 12A): acts upstream of, ISO; ISS PMID:18178554 | involved in, IDA PMID:21616078

Genes annotated directly: involved in, ISO (12):
Clec4a1, Clec4a3, Clec4a4, Gdnf, Gstp2, Gstp3, Hdac3, Ptger4, Siglech, Sirt1, Thbs1, Vsir

Genes annotated directly: involved in, ISS; IEA; ISO (6):
Adipoq, Cactin, Gas6, Ilrun, Nfkbil1, Pomc

Genes annotated directly: involved in, ISO; IEA (4):
Errfi1, Ptger2, Rad21, Tspo

Genes annotated directly: involved in, IEA; ISO (8):
- Lbp (lipopolysaccharide binding protein)
- Havcr2 (hepatitis A virus cellular receptor 2)
- Mc1r (melanocortin 1 receptor)
- Rara (retinoic acid receptor, alpha)
- Slamf1 (signaling lymphocytic activation molecule family member 1)
- Cx3cl1 (C-X3-C motif chemokine ligand 1)
- Cidea (cell death-inducing DNA fragmentation factor, alpha subunit-like effector A)
- Igf1 (insulin-like growth factor 1)
